microRNA set: PLCXD3
Species: Homo sapiens
Database: miEAA, miRTarBase mature

microRNAs (45):
- hsa-miR-4287
- hsa-miR-642a-5p
- hsa-miR-455-3p
- hsa-miR-670-3p
- hsa-miR-6792-3p
- hsa-miR-1236-3p
- hsa-miR-4469
- hsa-miR-6875-3p
- hsa-miR-1248
- hsa-miR-1238-3p
- hsa-miR-1237-3p
- hsa-miR-627-3p
- hsa-miR-34c-3p
- hsa-miR-6780a-3p
- hsa-miR-6832-3p
- hsa-miR-3183
- hsa-miR-4685-3p
- hsa-miR-100-3p
- hsa-miR-4659a-3p
- hsa-miR-4723-3p
- hsa-miR-6769b-3p
- hsa-miR-3667-3p
- hsa-miR-1470
- hsa-miR-204-5p
- hsa-miR-4691-5p
- hsa-miR-4327
- hsa-miR-3120-5p
- hsa-miR-3182
- hsa-miR-4778-3p
- hsa-miR-6756-3p
- hsa-miR-4743-3p
- hsa-miR-2276-5p
- hsa-miR-6515-3p
- hsa-miR-302f
- hsa-miR-4659b-3p
- hsa-miR-7111-3p
- hsa-miR-211-5p
- hsa-miR-6734-3p
- hsa-miR-6888-3p
- hsa-miR-6892-3p
- hsa-miR-6749-3p
- hsa-miR-6516-5p
- hsa-miR-6868-3p
- hsa-miR-5088-3p
- hsa-miR-6881-3p
